renal filtration cell differentiation
Homo sapiens, Harmonizome dataset GO Biological Process Annotations 2015

The process in which a relatively unspecialized cell acquires specialized structural and/or functional features of a renal filtration cell. Renal filtration cells are specialized cells of the renal system that filter fluids by charge, size or both. Differentiation includes the processes involved in commitment of a cell to a specific fate and its subsequent development to the mature state. (Gene Ontology, GO_0061318)

Link: http://amigo.geneontology.org/amigo/term/GO:0061318
Set type: biological process

Genes (7):
- BASP1 (brain abundant membrane attached signal protein 1)
- CD24 (CD24 molecule)
- FOXC2 (forkhead box C2)
- KLF15 (KLF transcription factor 15)
- PROM1 (prominin 1)
- PTPRO (protein tyrosine phosphatase receptor type O)
- WT1 (WT1 transcription factor)
